Gene set: LMCD1
Species: Homo sapiens
Database: Harmonizome dataset Pathway Commons Protein-Protein Interactions
Description: LIM and cysteine-rich domains 1. This gene encodes a member of the LIM-domain family of zinc finger proteins. The encoded protein contains an N-terminal cysteine-rich domain and two C-terminal LIM domains. The presence of LIM domains suggests involvement in protein-protein interactions. The protein may act as a co-regulator of transcription along with other transcription factors. Alternate splicing results in multiple transcript variants of this gene. [provided by RefSeq, May 2013] (NCBI Entrez Gene Database, 29995)
Link: http://www.ncbi.nlm.nih.gov/gene/29995
Set type: interacting protein
Association: protein-protein associations from low-throughput or high-throughput protein-protein interaction data
Measurement: association by data aggregation

Genes (7):
SMURF2, APP, PRKAG3, FBXO25, NKX3-1, IKBKG, TRIM63
